# forebrain neuron development

Organism: Rattus norvegicus
Source: Gene Ontology annotations
Aspect: biological process
Evidence codes: IBA biological aspect of ancestor; IEA electronic annotation; IMP mutant phenotype; ISO sequence orthology; ISS sequence or structural similarity

The process whose specific outcome is the progression of a neuron that resides in the forebrain, from its initial commitment to its fate, to the fully functional differentiated cell.

Genes annotated directly (4):
- Fgf8 (fibroblast growth factor 8): involved in, IMP PMID:9630220
- Lhx6 (LIM homeobox 6): acts upstream of or within, ISO | involved in, IBA; IEA
- Lhx8 (LIM homeobox 8): acts upstream of or within, ISO | involved in, IBA; IEA
- Rapgef2 (Rap guanine nucleotide exchange factor 2): involved in, ISS; ISO

Genes annotated directly: acts upstream of or within, ISO (4):
- Gbx2 (gastrulation brain homeobox 2)
- Gnaq (G protein subunit alpha q)
- Sox1 (SRY-box transcription factor 1)
- Tfap2a (transcription factor AP-2 alpha)

Further genes annotated to more specific terms (29):
- Adat3 (adenosine deaminase, tRNA-specific 3)
- Arx (aristaless related homeobox)
- Atg7 (autophagy related 7)
- Atp7a (ATPase copper transporting alpha)
- Cntn2 (contactin 2)
- Dclk2 (doublecortin-like kinase 2)
- Dcx (doublecortin)
- Disc1 (DISC1 scaffold protein)
- Drd1 (dopamine receptor D1)
- Drd2 (dopamine receptor D2)
- Fezf2 (Fez family zinc finger 2)
- Fgfr2 (fibroblast growth factor receptor 2)
- Foxg1 (forkhead box G1)
- Ndnf (neuron-derived neurotrophic factor)
- Nhlh2 (nescient helix loop helix 2)
- Nrp1 (neuropilin 1)
- Nrp2 (neuropilin 2)
- Ogdh (oxoglutarate dehydrogenase)
- Plxna1 (plexin A1)
- Plxna3 (plexin A3)
- Rac1 (Rac family small GTPase 1)
- Rac3 (Rac family small GTPase 3)
- Scyl2 (SCY1 like pseudokinase 2)
- Sema3a (semaphorin 3A)
- Sema3e (semaphorin 3E)
- Slc4a10 (solute carrier family 4 member 10)
- Ubb (ubiquitin B)
- Uqcrq (ubiquinol-cytochrome c reductase, complex III subunit VII)
- Zmiz1 (zinc finger, MIZ-type containing 1)

Identifier: GO:0021884
Parent terms: is a central nervous system neuron development; part of forebrain neuron differentiation
Child terms with annotated genes: pyramidal neuron development (14); hypothalamus gonadotrophin-releasing hormone neuron development (9); cerebral cortex GABAergic interneuron development (8)
